Gata1 (GATA binding protein 1) (part 3 of 3)
Mus musculus, TFLink, small- and large-scale evidence

Targets, continued:
Supv3l1, Runx1t1, Rpl37a, Pnpla7, Slc31a2, Tbc1d7, Xrcc6, Pon2, Banp, Rab18, Ttc13, Foxp2, Slc68a1, Ankrd52, Cracd, Ubqlnl, Txk, Sirt6, Uba52, Borcs7, Adap2, Gm6658, Pigx, Sub1, Ccdc78,
Sh3kbp1, Nr5a2, Crygn, Tmed4, Wdr41, Tcn2, Gan, Kcnc3, Kcnj10, Sbk1, Tmed5, Nt5dc3, Tspan31, Mboat2, Nos1ap, Gm21969, Elmo1, Ift22, Slc30a9, Bcl2l1, Tnfrsf22, Foxp1, Evl, Taok1, Piwil4,
Tal1, Ikbke, Nudt16, Tmem164, Orc6, St8sia4, Ago2, Gstt1, Aldh4a1, Dgkh, Dhrs7b, Necap1, Cpa3, Parp6, Evi5, Cdc123, Cdc20, Parpbp, Fgd1, Neurl1b, Adck1, Slc35f3, Plcb2, Rln3, Zfp395,
Snx3, Tsnaxip1, Smad1, Utp25, Fcrl2, Mt-Cyb, B3galnt1, Tcerg1l, Ncf4, Larp1b, Zfp62, Cldn14, Nob1, Ddx41, Bmf, Ndufb5, Dcaf15, Smpd4, Eef1akmt2, Asb7, Siglec1, Ccng1, Fam76b, Fbxo4, Or51k2,
Thap12, Cimap1a, Ublcp1, Bst1, Gnas, Mrps21, 4933424G06Rik, Ccr3, Sox6, Nf1, Prkar2a, Gnai2, Spag4, Mrps9, Dapk2, Tex261, Map3k14, Mtmr9, Mc1r, Ing4, Tfrc, Stx2, Stard9, Cybc1, Col15a1,
Sucla2, Dctpp1, Nono, Ripor1, Lrrc43, Cetn2, Dedd2, Ttc14, Gata4, Ivns1abp, Fhip2a, Scamp4, Egfl7, Zfp974, Kdm4c, B430305J03Rik, Ahcyl1, Rpp25, Rxylt1, Myzap, Tmem179b, Ddx18, Prkcsh, Rragc, A330017A19Rik,
Cyth2, Peli1, Eif1, Abhd18, Fzd4, Mgst2, Hs6st1, Cfap20, Ebp, Syvn1, Tmem175, Coro2a, Rbbp7, Ostm1, Nfkbil1, Tubgcp4, Gnpda1, Inpp4b, Bicd2, Gcc2, Sp140l2, Rcsd1, Rbfox3, Tmed1, Shisa2,
Ttc27, Kalrn, Ociad1, Slc15a1, Eps8l1, Pmpcb, Rpl41, Cdca5, Rchy1, Acvrl1, Ndfip1, Cers6, Cacna1a, Kat2b, Mlx, Cd276, Coro1a, Slc1a5, Ahnak2, Clec10a, Bccip, Akt1s1, Arl4d, Eloa, Etnk1,
Fkbp10, Kti12, Hmgb1, Psmd11, Slc50a1, Hyi, Dnah14, Unc45a, Rag2, Letm1, Ms4a2, Slc38a6, Spats2, Rxra, Safb2, Gtpbp6, Ehbp1l1, Elovl5, Neb, S1pr1, Eif3e, Tpx2, Hsp90ab1, Spg7, Ceacam1,
Zfand5, Or51q1c, Sema4f, Irf7, Osbpl1a, Gtf2a2, Elp1, Mrps12, Elp5, Dcaf13, Nit1, Eif3i, 9130213A22Rik, Wipf1, Slc46a3, Madd, Ccdc39, Sars1, Utp20, Nedd4l, Prpf3, Efl1, Slc16a13, Cdkn2aip, Cyria,
Rnf7, Or4d2, Rad54b, Gm20422, Vegfa, Hmmr, Stard13, Tbc1d15, Mylip, Sppl3, Sgpp1, Map3k3, Rps6kb1, Zc3h4, Pidd1, Mdga1, Cst7, Nfe2l2, Zfp386, Katna1, Ndufaf4, Copg2, Frmd5, Cd81, Ighv1-71,
Defb19, Larp1, Flvcr1, Zfp35, Mppe1, Tmprss12, Mbp, Hectd4, Yif1b, Phf7, Golgb1, Gas2l1, Wdr74, Upf3a, Lpin2, Rtf1, Cnbd2, Flcn, Il24, Ppp1r9b, Pygo2, Atf5, Gsto2, Smim15, Dcst1,
Hnrnpdl, Nadk, Hormad2, Lpcat3, Anp32e, Cysltr1, Cdk5, Usp1, Rngtt, Erg, Dennd1b, Kcnu1, Dohh, Ubn2, Cdk11b, Rad21, Babam1, Gbx2, Unkl, Apobec3, Potefam1, Extl2, Cops4, Bola2, H2bc14,
Zfp91, Itgb3, Morn1, Zfp607b, Blvrb, Serhl, Ankrd65, Anp32b, Lgr5, Arfgap2, Prtg, Trim17, Cttnbp2, Fgf9, Dcdc2c, Aimp1, Plch2, Aacs, Maip1, Cdkl3, Ptk2b, Swap70, Med22, Slc31a1, Fnip2,
Scly, Gnao1, Cpb1, Ighv1-11, Sec23ip, Aqr, Polr1f, Aars1, Dkc1, Pus7, Sdk2, Ttc5, Arfip2, Lmbrd1, Sra1, Ubiad1, Zfp708, Nuak1, Tpp1, Zfp593, Zfp169, Clta, Cln8, Mtfp1, Retn,
Psmb8, Tmem62, Sftpb, Ap1m1, Smurf1, Arih2, Akirin2, Commd9, Cdk4, Tirap, Yaf2, Znhit6, Mcm10, Amdhd1, Adcy7, Zfp536, Atad2, Tia1, Tmsb4x, Lrrc3, Gbe1, Slc43a1, Rpl37, Inava, Pcnx1,
Rapgef2, Myoc, Adam19, Gapvd1, Acvr1b, Mapt, Cdc42ep5, Eid1, Primpol, Colq, Piezo2, Rnf113a1, Atp1b3, Abca1, Tnpo1, Alpi, Rnft1, Scn11a, Psmb3, Kcnab2, Wdhd1, Plekha2, Vps37b, Lmo4, Alad,
Glis2, Dnajc19, Xpnpep1, Hdhd5, Ncbp3, Mrpl33, Apod, Akap13, Hnrnpa2b1, Mrpl58, Rwdd1, Ankrd33b, Ppp3ca, Fzd7, Rcn1, Pabpn1l, Ulbp1, Tnks, Tnfrsf26, Ctsd, Trgc4, Myb, Npsr1, Ercc2, Ttll8,
Snrnp27, Atg16l1, Csdc2, Usp36, Hpf1, Cox7a1, Fam8a1, Pilrb2, Sarm1, Adrm1, Xpo1, Nos3, Tmx2, Erich4, Dusp12, Mysm1, Timm23, Art4, Tpm3, Zfp948, Mpst, Slx4ip, Serinc2, Aasdh, Phf5a,
Otub2, Abcf2, Leng8, Akt2, Rilpl2, Mydgf, Mapda, Abcg1, Acbd7, 2010109A12Rik, Plrg1, E130114P18Rik, Dynlt2b, Snap23, Mtmr6, Runx2, Pax1, Kcnj8, Tmcc3, Atp13a3, Eno4, Wnt3a, Chm, Vkorc1, Zfp560,
Acsl6, Btg3, Arhgef2, Myo15b, Proca1, Aqp2, Tyw5, Spcs3, Trappc3l, Asb4, Ndor1, Myo1f, Ibtk, Wdr45b, Ccdc107, Rogdi, Mapk8ip2, Gm10912, Limk2, Ypel4, Mab21l3, Atp2a3, Cct7, Nudt2, Foxj3,
Aff1, Tsr1, Gabpb2, Pias3, Epm2aip1, Fndc3a, Dock9, Mpp2, Aire, Dnajc7, Lmo1, Fra10ac1, Nek6, Gbf1, Phactr4, Ddc, Adk, Prkd2, Shprh, Gpatch3, Spag7, Etaa1, Mphosph9, Cnot10, Cplx1,
Map3k6, Abi2, Nfyc, 2700049A03Rik, Ewsr1, Crppa, Lsg1, Tor1a, Rhot1, Gpr174, Acaa1b, Brms1l, Cstf3, Carf, Nap1l1, Ctsc, Stk32c, Mdm4, Letmd1, Uso1, Gins2, Mex3c, Dimt1, Tppp, Sypl1,
Git1, Zc3h12c, Apoc2, Lurap1, Pde7b, Guca2a, Ttc39d, Rab26, Apool, Metap1d, Cops2, Cd19, Srek1ip1, Gm28778, Vamp4, Zfp472, Plcxd2, Zfp566, Rps6ka1, Jak2, Rhbdf1, Sgk1, Rpl23, Kat7, Adamts17,
Traf3ip2, Cabyr, Rbm42, Ephb2, Man2a1, Rad51b, Dguok, St6galnac1, Tcaim, Commd8, Orm3, Tmprss7, Tpra1, Nol6, Mrgpra1, Slx4, Atrnl1, Actb, Itprip, Clic4, Cd164, Ppp2r5a, Clcn2, Ca9, Zfp239,
Slc41a3, Gpr63, Nlrc5, Hsph1, Baz1b, Smarcad1, Nme6, Csrp3, Emc7, Nlgn2, Npdc1, Dcp1a, Mx2, Echdc3, Or2k2, Syk, Sanbr, Zdhhc5, Zfp189, Ap2s1, Ppp2r3a, Mtnap1, Rnf170, Tom1, Slc7a5,
Il10rb, Rnpep, Abcf1, Adnp2, Tank, Nsun5, Rasd1, Por, Ica1l, Tmem167, Otud4, Pkd1l2, Ankrd27, Ralgps2, Sec31a, Lztr1, Cd86, Cpsf6, Aco2, Zfp69, Pax5, Mbtd1, Lsm14a, Stap2, Pglyrp2,
Opn4, Pirt, Abr, Acmsd, Selenof, Fbxo7, Dcx, Atrn, Zbtb24, Anapc10, Pacc1, Tubd1, Dtl, Stox2, Fcgr2b, Fastkd2, Icam4, Ccdc181, Isg20, 4930550C14Rik, Opcml, Itgb5, Tpst2, Ccdc137, Med21,
Ifrd2, Tex10, Prr12, Egr3, Septin1, Hsd17b13, Ptprn, Zfp51, Gm6569, Hif1an, Actl9, Armcx1, Yy1, Abt1, Megf8, Dock8, Akap10, Or4c100, Kdm8, Atoh7, Stxbp3, Mgat1, Usp54, Ddx56, Gmfg,
Hgfac, Slc25a21, Ythdf3, Nrgn, Nasp, Smc1a, Rusf1, Trgv7, Bcl9, Plek2, Tmem101, Hic2, Stim2, Zfp800, Tnfaip1, Arhgef3, Dbt, 2900026A02Rik, Mgst3, Gab1, Lgmn, Prss27, Ap5m1, Zmat5, Dhx15,
Ktn1, Crat, Auh, Stc1, Thsd7b, Prex1, Nhlrc2, Rps6ka5, Tedc2, Cnnm2, Zscan25, Ddx6, Gfi1b, Fes, Mapk9, L3mbtl1, Senp8, Mri1, Ubxn4, Oasl2, Nudt8, Slc7a1, Taz, Mepce, Or2y6,
Grm4, Bsdc1, Naa30, Incenp, Dyrk1b, Sox5, Batf3, Timm22, Hist1h2ap, Pacsin2, Nomo1, Dlgap2, Mycbp2, Kat6b, Tbc1d14, Tspan8, Tfpi, Ggnbp2, Tspan32, Msl1, Kxd1, Tnf, Khdrbs3, Brd10, Ift20,
Dse, Ip6k1, Ncoa1, Prkacb, Lancl3, Ptprc, Wdr12, Prmt7, Cdkn2c, Gpank1, Cdc37l1, Rph3a, Usp5, Micall1, Zfp524, Arl10, Wipi2, Aoc1, Slc47a1, Add1, Arhgdig, Llgl2, Shoc2, Eif2d, Ttll6,
Itih1, Ammecr1l, Sapcd1, Tmem191, Fam178b, Bola3, Trak1, Iqch, Asf1a, Tmbim6, Haus4, Flii, Ovol2, Dusp8, Rgs13, Alkal1, Pdrg1, Sat2, Prdm11, Pola1, Mrps18c, Yipf4, Depdc5, Rpn2, Endou,
Stk3, Xxylt1, Ceacam16, Vps13d, Prokr1, Rhd, Xrcc1, Vrtn, Kantr, Ccdc40, Adamtsl2, Mylk, Gtf2h5, Ppp1cb, Ergic2, Oxtr, Mrpl38, Psen2, Vamp1, Dnah12, Suds3, Cyrib, Crip1, Myef2, Micos10,
Fkbp3, Srd5a3, Xpr1, Dusp16, Larp4, Rps6ka3, Ywhag, Tmtc1, Nedd1, Slc26a1, Carhsp1, Get4, Srebf2, Prkca, Ppm1l, Lrif1, Tspan13, Micu2, Btk, Adgrg6, Yars2, Strn4, Thoc3, Otos, Timcc,
Pla2g1b, Keap1, Ttc38, Plppr2, Prpf38b, Gpr146, Pex5, Nop56, Med14, Psph, Plk1, Myo1c, Erich6, Dnpep, Coq8a, Nans, Ccdc6, Mrps31, Dock1, Ttyh1, Pbld2, Gm9758, Chd1l, Hrh2, Blzf1,
Ambra1, Lbr, Wsb2, Rin3, Hspa4l, Unc50, Homer3, Zfp568, Grep1, Sema3a, Slc14a1, Nckap5l, Amot, Ntn4, Ubap2l, Cstf1, Tas2r41, BC051142, Fbxl5, Plscr3, Nfya, Csgalnact2, Intu, Rpl27a, Ppp1r10,
1700028K03Rik, Gnb3, Trex1, Polr2j, Magea13, Sdk1, Prdm4, Pi4kb, Ap4m1, Slc22a4, Ttll9, Ccdc171, Sigmar1, Tmem14a, Tmbim4, Wdr7, Pcgf1, Mknk2, C2cd5, Mknk1, Ndufa9, Crem, Rras, Ccnk, Sumf2,
Rgs19, Larp7, Nhej1, Tmem223, Gtf2i, Mapk3, Eml6, Bnip3l, Alk, Pafah1b2, Klc3, Plaur, Ssmem1, Crtc2, Uprt, Cmtr2, Tex2, Cldn34c1, Smchd1, Emc10, Thsd4, Dtwd2, Tyrobp, Mars1, Cbfa2t2,
Lrrc25, Cd52, Rab4a, Dcun1d3, Gabbr2, Slc9a1, Bud31, Csnk1e, Or2m13, Tab2, Ccnj, Cdc27, Ranbp10, Mms22l, Ap2a2, Il3, Tnik, Gtf2ird2, Utp6, Gfm1, Ola1, Vwa5b2, Clcc1, Sec22a, Brpf1,
Phf12, Wdr24, Kbtbd3, Pcm1, Wfdc5, Gm10719, Mrpl57, Tmem132b, Rps6kc1, Usf1, Sirt7, Rps19bp1, Slc43a3, Dcun1d1, Sbno1, Ptges, Lrrn4, Pdia4, Gpx4, Ppif, Angpt1, Wdr35, Plcl2, Msh3, Gm5475,
Simc1, Srr, Adprs, Bcl11a, Stk35, Wdr91, Ccdc174, Tarbp1, Chfr, Igsf8, Far1, Slc16a10, Gm10961, Nxpe4, Elac1, Ddx39a, Nmi, Dnase2b, Rasal2, Pou2f1, Dnajc15, Kcnn4, Fosb, Wbp2, 3110070M22Rik,
Eif5b, Gsg1l, Kctd9, Grm8, Smtn, Fkbp15, Crk, Sema4d, Ly9, Capn15, Abcg4, Rttn, Gm10277, Tmigd3, Ftsj3, Slc1a7, Gm29427, Scrn1, Usp15, H2ac4, Nat8f1, Hsd17b7, Ykt6, 6820408C15Rik, Synj1,
Ccnl1, Pik3cd, Gm6899, Fut10, Gatad2a, Ropn1l, Syna, Senp3, F930017D23Rik, Atp8b5, Timm8a2, Mgat4a, Upf2, Adgre4, Lonp2, Tagln, Golm2, Eci1, Blmh, Muc6, Alyref2, Lpxn, Sec22b, Btbd8, Prkab2,
Tnks2, Pnma1, Arhgap45, Mars2, S100a4, Dhx8, Lnpk, Cers4, Gm17174, Rasal1, Grtp1, Aup1, Pdap1, Hbb-bs, Srp72, Dennd4b, Slc24a5, Psmc3, Scn10a, Dusp5, As3mt, Fance, Ankrd54, Ace, Wdr77,
Cdc42bpb, Slamf6, Ermp1, Irs3, Bop1, Smap2, Ash1l, Akr1c21, Gm28041, Trim34a, Ubtd1, Tigd3, Pxmp2, Rassf7, Ccng2, Ddx19a, Pcbp3, Ten1, Ly6k, Prok1, Srpk2, Abtb2, Kifap3, Vapa, Nfrkb,
Snrnp200, Cacng2, Exosc2, Paip1, Bcas2, Ighmbp2, Itgb2, Kmt2b, Wdr73, Tmub1, Hsdl2, Phactr1, Tgm3, Lsm3, Acot7, Unc13d, Mgat4c, Trdmt1, Rdh12, Atf3, Zbtb39, Nsun3, Zfp523, Serpinb1a, Ube2j1,
Sdad1, Syngr4, Dsn1, Cep170b, Nbl1, Btf3l4, Ctsz, Gbx1, Idh3a, Cldn24, Ep400, Prpsap2, Tatdn1, Atxn1, Gm6034, Coq5, Gm21981, Tmem150b, Mtf2, Cdk8, Morc4, Rev1, Pla2g10, Lrba, Tbc1d25,
Ncf1, Cipc, Thada, Eaf2, Tmem275, Garin5a, Itgb7, Zscan26, Acot8, Cdc42ep2, Psmd13, Cmc1, Fcgbp, Nudt5, Nmb, Wdr26, Nedd4, Trpv2, Slc4a1ap, Fbxo41, Tars1, Cyp26b1, Exosc9, Sec61b, Cds2,
Me2, Akr1c13, Zfp975, Atg5, Fryl, Hycc1, Opa1, Tppp3, Tenm4, Ptp4a3, Tsga10, Cpa6, Ctrb1, Hspa13, Zfp617, Rnf224, Eri3, Rtn3, Pex12, Cog7, Spns2, Sgcg, Rigi, Fam193b, Ifi27l2b,
Maml3, Oxa1l, Aldh3a2, Zfp57, Palld, Rcn3, Chil4, Gar1, Lancl2, Higd2a, Supt5, Gpr15lg, Casp2, Sfi1, Fam221a, Clk3, Ank3, Zfp638, Ano3, Gas2, Nsl1, Tox2, Eif3h, Hacd3, Apold1,
Rpl10a, Ccna2, Ttn, Plpbp, Bmal2, Slc25a19, Phf8, Wsb1, Prps1, Bpgm, Mix23, Pnpla8, Wtap, Adgrl1, M6pr, Dgat1, Slc37a4, Macf1, Plekho2, Vkorc1l1, Asxl2, Tdrd3, Slc22a5, Pitpnm1, Ctnnal1,
Parvg, Smarcc1, Hmbs, Slc4a10, Zfp865, Cdk5rap3, Ciz1, Tanc1, Lck, Supt7l, Marchf3, Rubcn, Serpinb9b, C8g, Cog4, Acss1, Dbndd1, Twsg1, Hagh, Ddit4, Surf6, Rap1b, Fiz1, Sde2, Arrdc1,
Agrp, Cdk10, Mtmr2, Dbil5, Rdh1, Terf1, Ypel3, Kiz, Sipa1, Amd1, Dock10, Zfp26, Ppp4r1, Otud6b, Slc25a26, Dnaaf5, Col9a3, Map4k3, Rbm39, Gstm1, Pafah1b3, Glipr2, Cdc16, Ly6g6e, Ppp6c,
Cluh, Zap70, Prorsd1, Acap2, Ppil4, Ndufb3, Usp17la, Oaz1, Abcb6, Prpf4b, Reep4, A930009A15Rik, Trmt13, Slc19a3, Zfp512, Art5, Ca1, Pctp, Csnk1d, Calml4, Acer3, Shoc1, Coxfa4, F8, Cerk,
Prkrip1, Nsf, Tgds, Ctsf, Mink1, Dnai2, Slc46a1, Bcl3, Atf6, Traf7, Med8, Gabarapl2, Rps6ka2, Ube2z, Setd1a, Impa2, Tubgcp5, Dbn1, Pdlim5, Fndc4, Shank1, Map3k21, Ankrd69, Gtpbp4, H2ac8,
Acp5, Mideas, Rpn1, Litaf, Vwa5a, Med12l, Brms1, Xtbd1, Glce, Gm10801, Ankrd9, Cib4, Cdyl, Gucy1a1, Chrac1, Ankfy1, Mterf3, Kif1a, Rrp12, Chchd4, Drc8, Nfat5, Stk10, Spef1l, Hsh2d,
Bckdhb, Rhot2, Rhbdf2, Mea1, Kcmf1, P4htm, Ccnjl, Ubxn8, Nrxn3, Nemf, Tsc22d3, Zfp280c, Malt1, Camta1, Spata24, Mc2r, Rnpepl1, Pla2g15, Wdr43, Itm2a, Ctnnb1, Ptpn11, Tulp1, Tab1, Tnfaip2,
Arhgef28, Actr1a, Tmem9, Rrp1, Gnat2, Rps2, Ormdl3, Mto1, Dnase1l1, Tmem158, Wdr53, Mrgpre, Kif3b, Rpl26, Ank, Trpm6, Snupn, Nfs1, Mon1b, Romo1, Cep128, E2f2, Lyn, Thoc1, Slc22a8,
Pla2g4d, Hnrnpab, Usp42, Zfp260, Igf1r, Rnft2, Gdf15, Mapk14, U2af1, Hexim1, Srek1, Tlcd4, Gmeb1, Bcl2l13, Araf, D930020B18Rik, Adam33, Ankrd13c, 6030498E09Rik, Msrb1, Camsap1, Farsa, Trpm1, Smarca4, Erp44,
Sf3a1, Dtymk, Selenok, Ltbp1, C1qb, Tyw1, Scyl2, Heatr1, Rps10, Fkbp5, Pfdn4, Relt, Prickle4, Cpt2, Gm21738, S1pr5, Gba2, Pcp2, Pds5a, Phpt1, Api5, Abca17, Erich1, Ezh2, Akap8,
Eif4g2, Sipa1l3, Lgals3bp, Gp1ba, Men1, Zfp945, Dok2, Ak1, Tmem25, Slc29a1, Rnf38, Catsper2, Gm10800, Cntrl, Gna15, Syngr2, Fbxo16, Nectin2, 4930474N05Rik, Hectd1, Cdk5rap2, Pgk1, Phlda1, Agrn, Ahcyl2,
Ilk, Cd180, Maoa, Meaf6, Tomm70a, Brd4, Zfp874b, Dync1h1, Hspbap1, Dck, Zdhhc16, Barhl1, Gcfc2, Dnm3, Or5bw2, Manba, Sema6d, BC025920, Efhd2, Skic8, Rnf149, H2ax, Tmem247, Senp7, Krtap28-10,
Zeb1, Sipa1l2, Hnmt, Rnase4, Cap2, Zzz3, Isca1, Ttyh3, Ip6k2, Gpkow, Cs, Cope, Pld2, Vangl2, Imp4, Fbxw7, N4bp1, 4933430I17Rik, Usp22, Flt1, Riox1, Sergef, Rimbp3, Camkmt, Cyb561a3,
Sun1, Crtc3, Rplp0, Ddt, Zkscan1, Aknad1, Yars1, Kcnq4, Crispld2, Tnnc2, Artn, Megf11, Taf5, Tgm2, Lrrfip1, Ppp1r15a, Cfap45, Mau2, Spmap2, Ly86, Lilrb4a, Ube2l6, Kpna7, Adipor2, Atad5,
Cdc23, Pigyl, Odf1, Sparc, Ptpn21, Btrc, Rbm43, Slc12a9, Gpld1, Arhgef12, Rab6a, Or6c2b, Tnfrsf11a, Nae1, Aagab, Ppp1r3c, Pdcd2, Wfdc10, Crot, Nudt3, Kin, Nfkbib, Acaa2, Hnf1a, Rdh11,
Esp8, Tcte2, Chst15, Scaf1, Map4k5, Shld1, Nfkb1, Cltrn, Lrrc59, Rprd2, Iqce, Ankrd24, Dctd, Csrp1, Tmub2, Sp100, Maml2, Slamf1, Pin1, Ndufa2, Fcho1, Upf3b, Rsl1, Ptges3, Ell2,
Gal3st2c, Dpcd, Brox, Chrm3, Cltc, Tmem63c, Clpb, Srcap, Dapk3, Cog3, Snx21, Uba3, Plekhg2, Trpc4ap, Jarid2, Ntpcr, Necap2, Nop16, Inpp5b, Sfmbt1, Haus3, Btg2, Pmis2, Trim69, Cyp4x1,
Tmem203, Copz1, Ube2m, Atmin, Clybl, Chaf1a, Prtn3, Nup42, Lrrcc1, Mrps11, Cacna1h, Ctcf, Gfod1, Nfe2, Itga4, Slc7a6, Npc2, Strbp, Birc2, Hnrnpc, Pld4, AW146154, Umps, Mif4gd, Or2y11,
Pabpc1, Cit, Usp49, Fam171a2, Mamstr, Vmn2r58, Pgghg, Pou3f1, Emilin1, Rad54l, H2ac25, Lars2, Riox2, Gfra1, Tubb1, Sike1, Med27, Dnajc16, Aqp3, Psme1, Zc3hc1, Il6st, Myo15a, Dnttip1, Rpl4,
Fbxl19, Cetn3, Eme1, Tm9sf3, Tomm7, Eef2, Gm5148, Tmem64, Mindy1, Peak1, Cfap46, Usp53, Naaladl2, Rnf185, Map3k9, Cep95, Slc18a1, Mmgt2, Spint1, Tnfaip8, Ppfia3, Mmrn1, Stx18, Nipa2, 2210418O10Rik,
Hba-x, Mthfd1, Minpp1, Zfp473, Dffb, Usp20, Ncbp1, Rps3a1, Wfdc9, Zfp953, Dennd2d, Slc33a2, Zkscan14, Nkapl, Sptlc2, Abi1, Srsf5, Ebf2, Poc1a, Khk, Tln1, Zfp574, Mesd, Vsir, Tmcc2,
Net1, Jmjd1c, Pepd, Rpl11, Limch1, Zfp846, Lmna, Sack1a, Acad11, Sh2d3c, Comtd1, Or1j17, Fli1, Abraxas1, Apoe, Tmem135, Dnah6, Pank1, Tesk1, Upk3a, Trim10, Nhlrc3, Dusp14, Snx32, Mrpl37,
Rft1, Clcn4, Drg2, Fam53c, Mrps33, Smcr8, Bok, Ptpru, Tomm20, Cox18, Tgfb1i1, Ephx1, Capn3, Ginm1, Tnk1, Hsd17b11, Pitrm1, Tmem116, Dmxl1, Klf11, Xpc, Nipal1, Zfp236, Ppih, Fndc5,
Rgs20, Mlst8, Rnf215, Rbx1, Gm14401, Atg4c, Ap3b1, Drc3, Med7, Vps28, Arfgef2, Dnajc6, Lin54, Gp6, Pdzk1, Bpifb3, Pgm2l1, Matn1, Septin4, Ighv1-74, Pecam1, Tnnc1, Sdhc, Ntrk2, Carm1,
Ddi1, Npr2, Irs2, Terf2ip, Ankrd16, Arhgef17, Itsn2, Zswim6, Catsperg1, Nudt22, Scd4, Chmp7, Gm7324, Rybp, Tigar, Arhgef37, Schip1, Trim2, Lgi1, Spred1, Psrc1, Hyal2, Dync2h1, Pop4, Zzef1,
Stx5a, Cep120, Ca15, Hsd17b2, Gtf3c6, Extl3, Lrrc8d, Ripk2, Spag17, Vps35, Alx3, Tbc1d1, Pold3, Crlf3, Gcc1, Twnk, Sfrp5, Slbp, Tbc1d20, Armh1, Col4a4, Mtcl2, Mief2, Chn1, Gzf1,
Clba1, Alpl, Cacna1b, Nek7, Rtn4r, Parm1, Ercc6l, Pemt, Dazap2, Tbca, Ache, Slc28a3, Saxo2, Pet100, Manf, Med20, Prss16, Aipl1, Zfp998, Exoc2, H2-M10.4, Rnf31, Gng2, Xpo7, Ccnb2,
Ube2j2, Slc25a3, Wdr59, Derl1, Fancf, Eif4e, Acin1, Cables2, 1700019A02Rik, Grn, Adora3, S100a16, Lyar, Skap1, Rtca, Ddx39b, Zfp112, Pycr2, Kcnb1, Cd248, Tut1, Dhx32, Gmcl1, Cept1, Tmem45a,
Ciao2a, Rpl36a, Dnajb4, Sag, Ecpas, Trappc6b, Cd244a, Rell2, Drap1, Arl4a, Qser1, Mrpl9, Sox15, Mfsd2b, Map9, Lig1, Apobec1, Icam5, Rem2, Olfm2, Ttc17, Zfand6, Nmrk1, Atp5mc2, Mitf,
Trp53bp1, Zfpm1, Slc30a10, Ero1a, Map2k3, Atp6v0b, Mcu, Atp5f1c, 1810024B03Rik, Plpp7, Cep89, Vangl1, Gnal, Kif24, Mettl4, B4galt3, Cul4a, Spred2, Atp5pb, Mief1, Fam76a, Prrc1, Pigu, Trdv5, Sec62,
Chd2, Ttf2, Rorb, Pced1b, Baiap2, Sardh, Herc4, Jmjd6, Srsf1, Pdc, Ddx1, Dgcr6, Bloc1s2, Cacul1, Ash2l, Ccdc38, Zbtb7b, Gtf3a, Tcta, Homez, Nkiras2, Dnajb2, Ints14, Zranb1, Dmwd,
Cops9, Cuedc1, Epha8, Garnl3, Serf2, Rdh10, Slamf7, Srebf1, Ier5, Dnttip2, Ndufs2, Recql5, Nkx1-1, Zfp553, Steap3, Eif3f, Snca, Txlnb, Higd1b, Nup93, Mindy4b-ps, Atp2c1, Arl1, Slx9, Tbc1d17,
Zfp775, Grm6, Adcy4, Fus, Disc1, Dnajc1, Havcr2, Plekha3, Cracdl, Fdxr, Sema4a, Antkmt, Idh1, Gm9817, Ctxn2, Sds, Zfp141, Bltp3b, Veph1, Rnf152, Ankra2, Acat2, Igfbp4, Ubald1, Pan2,
Pms2, Mgat5, Med24, Shbg, Nlrp3, Hcrt, Cdca2, Osgep, Ttpal, Or10v9, N4bp2, Kcnk1, Cactin, Fkbp8, Wfdc17, Tenm3, Nrip3, Marchf7, Rdm1, Nenf, Haus6, Agap3, Wnt11, Nsfl1c, Nprl3,
Snw1, Atp5if1, Slc3a2, Snx18, Abcc12, Gng10, Tbcc, Kcnj15, Rasa1, Camta2, Cars2, Snapc2, Zfp217, Hdc, Cwc27, Cited4, St6galnac6, Cdca7, Cd1d1, Arid4a, Pkm, Hibch, Aftph, Mrps16, Prickle2,
Nradd, Mlh1, H2ac11, Nrp2, Lfng, Pak6, Gdpd1, Mzt2, Ap2a1, Tardbp, Yeats4, Lman1, Dmtf1, Ddx19b, Zfp410, Becn1, Use1, Ppp1r11, H2ac7, Babam2, Ccdc97, Kash5, Bpifb4, Aasdhppt, Cenpu,
Abl1, Ccrl2, Pex11b, Ggt1, Tle6, Ston2, Nceh1, Phf23, Mtres1, Plagl2, Atp5f1d, Cep112, Pakap, Tspyl3, Utp18, Ramp1, Spire2, Cacng3, Csf2rb2, Myom1, Klhl28, Mov10, Mns1, Dgkz, Ifi203,
Phf21a, Kctd7, Mafg, Adgrf3, Kcnq2, Sclt1, Zwilch, Gm17581, Slc7a4, Cemip2, Zswim3, Apol6, Tmem120a, Csf3r, Spryd4, Sphk2, Mamdc4, Gata3un, Iffo2, Cbx6, Cacna1g, Pgs1, Il15, Gm42669, Pkp4,
Tmem115, Elmod3, Camk2g, Rpl23a, Dnajc24, Rab44, Get3, Nap1l4, Ppp1r36dn, Rph3al, Zfp451, Kcnc1, Nelfcd, Sack1h, Trmt2b, Mettl5, Enpp4, Gpam, Rcor2, Acoxl, Racgap1, Cobl, Ccdc59, Snx10, Tiam2,
Egln1, Qrich1, Spi1, Mboat4, Trnp1, Apbb1, Hemgn, Pcx, Vwa7, Zcchc17, Aifm1, Vwc2l, Hdgf, Klhdc1, Phc2, Zan, Tcf25, Ighv9-4, Nfia, Ensa, Stpg1, Rtel1, Hnrnph3, Wdr13, Ap3b2,
Pcsk1n, Ino80, Naaladl1, Msmo1, Ybey, Tada3, Hs2st1, Nags, Foxred1, Bnip2, Ep300, Pdhx, Pak4, Nucks1, Tigit, Mbd6, Btnl10, Cyb5rl, Tprn, Pla2g2d, Lim2, Gm17535, Dnajb12, Erlin1, Sgk3,
Suco, Rer1, Hba-a1, Pak2, Clip1, Vps13a, Gpcpd1, Slc5a10, Shb, Smarce1, Agk, Gemin7, Klhl13, Oser1, Trh, Zfp639, Mast4, Inmt, Riiad1, Saxo6, Fer1l6, Lpar1, Apoo, Zfp707, Sos2,
Rac2, Cirbp, Foxo1, Tmprss6, G6pc3, Pdik1l, Klf3, Elp6, Wnt5a, Gjb3, Alg3, Tmem139, Mcm9, Tap2, Cdk1, Gemin5, Zfp408, Cacybp, Psme3ip1, Cald1, Tmem240, Klhl2, Psmd3, Cfap210, Pabpc1l,
Usp29, Zfp7, Arhgap28, Mertk, Mthfsd, Togaram2, Mro, Esam, Ranbp3l, Gm27021, Zfp668, Ppox, Phf19, Zhx3, Fgfr1, Tsn, Dcph1, Fbxl17, Ska3, Troap, Zcchc9, Mif, Rpl5, Gip, She,
Cdk15, Cdc42, Borcs6, Pcsk5, Zfp185, Ca12, Dnajc4, Afg3l2, Zfp646, Mlana, Cachd1, Rps24, Lzts2, Akr1d1, Meikin, Rcbtb1, Scnm1, Gata5, Spg21, Serinc1, Aurkaip1, Entrep3, Ube4b, Taco1, Dnhd1,
Ttc32, Btbd1, Clpx, Gm4861, Phlda2, Cradd, Ube2r2, Prmt2, Fry, Hspa2, Poc5, Slc16a6, Atad2b, H2ac22, Dlg1, Anks3, Ifitm7, Cyba, Nmd3, Mks1, Oxnad1, Vps45, Hmgxb4, Med25, Sec61g,
Mrpl12, Dnajc11, Ndufb11, Ppp1r9a, Epc1, Hspb9, Opa3, Zfp799, Nsd3, Abcb10, Ap1ar, Dap3, Suclg1, Iyd, Mllt10, Naprt, Paqr7, Avil, Pde4dip, Dapp1, Rnf26, H3c1, Acnat1, Srrt, Rhof,
Stat3, Nr1d1, Cmtr1, Spmip7, Clk1, Hjurp, Rnf135, Nelfb, Dusp10, Gadd45g, Smpd1, Zfp935, Tent2, Psmd8, Cnot4, Poldip2, Eya2, Got2, Spns3, Rbmx2, Cnot12, Ppan, R3hdm1, Cpxm1, Slc33a1,
Itih5, Acat1, Sec23a, Cep164, Mrpl17, Zcchc24, Zbtb12, C1rb, Kpna6, Ly6g6f, Panx3, Ncapg2, Tbc1d19, Noct, Ap3m1, Nab1, P4ha1, Tmem19, Eif4h, Ankrd26, Gm20661, Cenpx, Chd6, Lama3, Reep3,
Ift25, Mical1, Helz2, Paqr6, Aptx, Susd3, Wdr90, Gjd4, Ggta1, Mccc2, Pde12, Xpo5, Ccdc88b, Cntnap1, Erv3, Jun, Als2, Prr11, Aadat, Rhbdd2, Jmy, Acsl1, Tro, Sft2d1, Vhl,
Tec, Npas2, Cxcl2, Eeig1, Osbpl6, Slc22a20, Pnma2, Sertad2, Pcmt1, Man2a2, Kyat1, Smtnl2, Cep72, Ubfd1, Ocel1, Themis2, Itgb1, Crisp2, Zfp696, Tspan4, Mterf2, Usp14, Specc1l, Lrpap1, Ctsw,
Gmps, Or1j12, Gm20521, Rps29, Zrsr2-ps1, Kmt5a, Kctd8, Hint1, Ssr1, Usp45, Chordc1, Tssc4, Nqo1, Azi2, Pfas, Uxt, Pinx1, Gid8, Hmgcr, Bptf, Clint1, 1700012A03Rik, Cr2, Tm7sf2, Map3k5,
Tbce, Matn4, Mms19, Ryr2, Nrdc, Ndufs5, Aqp9, Casz1, Ccdc93, Slc35e2, Dhrs13, Slc35e1, Snrnp25, Daglb, Myc, Mosmo, Iftap, Aim2, Sidt1, Pheta2, Ap1b1, Ccm2l, Gm10300, Or8s10, Kctd16,
Smpd3, Ywhah, Epha3, Slc16a11, Mpzl2, Kpna4, Ppp3cb, Mfhas1, Azin1, Zfp263, Zfp949, Syde2, Robo3, Trmt10a, Cox10, Clrn2, Cct3, Thbs4, Pi4k2a, Spsb1, Lamb2, Adamts6, Mapk1, Spdl1, Rffl,
Zfp609, Pcf11, St3gal5, Nupr2, Ccdc9b, Rapgef3, Gcnt2, Pard3, Cux1, Ppp1r2
